GO term: melatonin receptor activity
Species: Arabidopsis thaliana
Database: Gene Ontology annotations
Description: Combining with melatonin, N-acetyl-5-methoxytryptamine, to initiate a change in cell activity. Melatonin is a neuroendocrine substance that stimulates the aggregation of melanosomes in melanophores, thus lightening the skin.
Identifier: GO:0008502
Parent terms: is a G protein-coupled receptor activity
Aspect: molecular function
Evidence codes: IMP mutant phenotype

Genes annotated directly (1):
- Cand2 (Protein of unknown function, transmembrane-40): enables, IMP PMID:29702752
